# BDUL

Organism: Caenorhabditis elegans
Source: WormBase anatomy annotations

Neuron, process runs along excretory canal and into ring, unique darkly staining synaptic vesicles

Genes expressed here (51):
- aex-6 (small monomeric GTPase): WBPaper00046959
- aha-1 (Aryl hydrocarbon receptor nuclear translocator homolog): WBPaper00042557
- ahr-1 (Aryl hydrocarbon receptor protein 1): WBPaper00013450 | enriched, WBPaper00061340; WBPaper00065841
- cam-1 (Tyrosine-protein kinase receptor cam-1): WBPaper00003653; WBPaper00003851
- ceh-14 (LIM/homeobox protein ceh-14): WBPaper00003981; WBPaper00042307; WBPaper00060123 | enriched, WBPaper00065841
- ceh-20 (Homeobox protein ceh-20): WBPaper00025016; WBPaper00060123
- ceh-30 (Homeobox protein ceh-30): WBPaper00060123 | enriched, WBPaper00065841
- chdp-1 (Calponin homology domain-containing protein): WBPaper00049835 | enriched, WBPaper00061340
- dop-5 (G-protein coupled receptors family 1 profile domain-containing protein): WBPaper00050525
- egl-21 (Carboxypeptidase E): WBPaper00005776
- flp-10 (FMRF-Like Peptide): WBPaper00024197
- flp-12 (FMRF-Like Peptide): enriched, WBPaper00065841 | uncertain, WBPaper00024197
- gab-1 (Gamma-aminobutyric acid receptor subunit beta): WBPaper00050266 | enriched, WBPaper00065841
- gcy-35 (Guanylate cyclase domain-containing protein;Soluble guanylate cyclase gcy-35): WBPaper00024211 | enriched, WBPaper00065841
- glr-8 (Ionotropic glutamate receptor L-glutamate and glycine-binding domain-containing protein): WBPaper00004567; WBPaper00060815
- goa-1 (Guanine nucleotide-binding protein G(o) subunit alpha): WBPaper00002141
- gpa-16 (Guanine nucleotide-binding protein alpha-16 subunit): WBPaper00003465
- hid-1 (Protein HID1): WBPaper00046959
- hlh-14 (Helix-loop-helix protein 14): WBPaper00039776
- inx-7 (Innexin;Innexin-7): WBPaper00034741
- kin-19 (Casein kinase I isoform alpha): WBPaper00037047
- lgc-37 (Ligand-Gated ion Channel): WBPaper00050266 | enriched, WBPaper00065841
- lin-14 (Protein lin-14): WBPaper00001137; WBPaper00001468
- lin-41 (Protein lin-41): WBPaper00061922
- mec-7 (Tubulin beta-1 chain): WBPaper00001829; WBPaper00002018 | enriched, WBPaper00061340; WBPaper00065841
- nlp-1 (Neuropeptide-like protein 1): WBPaper00004975 | enriched, WBPaper00065841
- nlp-15 (Neuropeptide-Like Protein): WBPaper00004975
- npr-4 (G-protein coupled receptors family 1 profile domain-containing protein): WBPaper00033064 | enriched, WBPaper00065841
- ntr-1 (G-protein coupled receptors family 1 profile domain-containing protein;Nematocin receptor 1): WBPaper00041683
- pag-3 (Zinc finger protein GFI1 homolog pag-3): WBPaper00002800; WBPaper00005229 | enriched, WBPaper00061340
- pdf-2 (Pigment dispersing factor homolog pdf-2): WBPaper00035124 | enriched, WBPaper00065841
- pkc-1 (Protein kinase C;Protein kinase C-like 1B): WBPaper00001919
- poml-1 (PON (paraoxonase) and MEC-6 Like): WBPaper00049330 | enriched, WBPaper00061340
- pxf-1 (Rap guanine nucleotide exchange factor;Rap guanine nucleotide exchange factor 2): WBPaper00024891
- rhgf-2 (DH domain-containing protein): WBPaper00040835 | enriched, WBPaper00061340
- sad-1 (Serine/threonine kinase SAD-1): WBPaper00057064 | enriched, WBPaper00061340
- ser-2 (G-protein coupled receptors family 1 profile domain-containing protein;Tyramine receptor Ser-2): WBPaper00006180; WBPaper00024620 | enriched, WBPaper00065841
- slt-1 (Slit homolog 1 protein): WBPaper00004900
- srab-12 (Serpentine Receptor, class AB (class A-like)): WBPaper00024667 | enriched, WBPaper00065841
- srab-8 (Serpentine Receptor, class AB (Class A-like)): WBPaper00053510 | enriched, WBPaper00065841
- sre-4 (Serpentine Receptor, class E (Epsilon)): WBPaper00053510
- sri-1 (Serpentine Receptor, class H): WBPaper00053510
- srv-27 (G-protein coupled receptors family 1 profile domain-containing protein): WBPaper00053510
- unc-36 (Voltage-dependent calcium channel unc-36): WBPaper00027747
- unc-53 (Adapter protein unc-53;Calponin-homology (CH) domain-containing protein): WBPaper00005353
- unc-62 (Homeobox protein unc-62): WBPaper00060123 | enriched, WBPaper00061340
- unc-69 (Short coiled-coil protein;Short coiled-coil protein homolog): WBPaper00027646
- unc-86 (Transcription factor unc-86): WBPaper00001357; WBPaper00060123; WBPaper00060815 | enriched, WBPaper00061340; WBPaper00065841
- unc-9 (Innexin;Innexin unc-9): WBPaper00034741
- zag-1 (Zinc finger E-box-binding homeobox protein zag-1): WBPaper00060123 | enriched, WBPaper00061340
- zig-3 (Zwei Ig domain protein zig-3): WBPaper00046959

Genes expressed here: WBPaper00060123 (15):
- ceh-100 (Homeobox domain-containing protein)
- ceh-18 (Homeobox protein ceh-18;POU domain protein)
- ceh-21 (Homeobox protein ceh-21)
- ceh-38 (Homeobox protein ceh-38;One cut domain family member)
- ceh-39 (Homeobox protein ceh-39)
- ceh-41 (Homeobox domain-containing protein)
- ceh-43 (Homeobox domain-containing protein;Homeobox protein ceh-43)
- ceh-44 (Homeobox protein cut-like ceh-44)
- ceh-48 (One cut domain family member)
- ceh-58 (Homeobox domain-containing protein)
- ceh-74 (Homeobox domain-containing protein)
- ceh-82 (Homeobox domain-containing protein)
- ceh-88 (Homeobox domain-containing protein)
- ceh-89 (Homeodomain-only protein)
- zfh-2 (Zinc Finger and Homeobox;Zinc finger homeobox protein 4;Zinc finger protein)

Genes expressed here: enriched, WBPaper00061340 (280):
abu-4, acdh-6, acr-12, ada-2, adbp-1, AH9.6, alr-1, arc-1, arr-1, attf-4, B0507.9, C01F1.6, C02B8.12, C03A3.3, C03H5.6, C04F12.7, C06E7.4, C08G9.1, C14A11.5, C14H10.3, C15C8.5, C17B7.9, C30F8.3, C30G12.4, C35C5.10,
C46C11.3, C50F4.6, C52B9.10, C54E10.6, C54G4.5, C56C10.9, calf-1, cank-26, cct-1, cct-2, cct-4, cct-5, cct-6, cct-7, cct-8, cest-32, chp-1, chs-1, clec-47, cls-3, cog-1, col-44, col-90, cpin-1, ctsa-1.1,
cutl-18, cwn-2, cyn-9, D1044.7, D2005.3, D2005.6, D2007.2, daf-25, ddr-1, dlgr-1, dma-1, dos-1, dpy-30, DY3.8, E03H12.9, ebp-2, edc-3, efn-4, F09D12.2, F13E9.11, F14D7.8, F14H3.4, F15G9.1, F21D12.3, F30F8.5,
F33A8.7, F35G2.3, F38B6.6, F38B7.3, F39B2.3, F41C3.7, F42A9.9, F43C11.11, F43G9.13, F44E2.10, F45E12.6, F49C5.3, F52E10.4, F52G3.1, F53B1.3, F53C11.5, F54D11.3, F54F12.2, F54H12.8, F54H5.2, F56F10.2, F57A10.2, F58E2.5, F59E12.6, F59F5.5,
far-1, fbxa-167, fbxa-210, fbxa-80, fbxb-98, fbxc-58, fhod-1, fpn-1.2, frm-4, gcsh-1, gcy-34, gcy-37, glb-3, gldi-10, gly-12, gly-5, gpc-2, gpla-1, H20E11.3, him-19, hinf-1, his-37, his-38, his-41, his-45,
his-72, hmg-11, hosl-1, hrdl-1, hsf-1, hsp-16.2, hsp-16.41, hsp-70, ift-43, iglr-3, jip-1, jkk-1, K05B2.2, K06B4.4, K07D4.4, K07F5.12, kdin-1, klc-2, kmo-1, lgc-52, lin-5, lntl-1, lst-5, lst-6, M01H9.4,
magu-3, marc-4, max-1, mbl-1, mcu-1, mec-1, mec-10, mec-12, mec-14, mec-15, mec-17, mec-18, mec-2, mec-3, mec-4, mec-6, mec-8, mes-2, mrps-14, msra-1, mtd-1, nape-1, nex-1, nfki-1, nhr-175,
nhr-207, nlp-48, nmtn-1, nrde-2, nssp-3, nssp-60, nssp-65, oma-1, ora-1, par-5, pes-1, pfd-5, pgp-10, pkd-2, plp-1, plp-2, pqn-2, pqn-25, pqn-71, prkl-1, prx-3, ptp-3, pup-2, R02D5.1, R02F2.1,
R04B3.2, R08F11.1, R09H10.5, rab-6.1, rabi-1, ric-19, rtcb-1, sbt-1, sdz-24, sel-8, ser-6, sms-2, soem-1, sqv-7, sra-11, srh-18, srh-246, srn-1, srv-25, srv-26, srxa-19, srz-59, ssp-28, ssp-9, ssq-1,
ssq-2, sup-12, T04C12.9, T04F8.9, T05B9.2, T11F8.1, T19D12.6, T24F1.4, T25B2.3, T28D9.1, tba-1, tbca-1, tin-13, trh-1, tsp-20, twk-29, twk-35, txdc-9, uev-1, ugt-50, unc-24, unc-71, vab-1, vamp-8, W02C12.2,
W07E6.5, W08F4.3, wrk-1, Y34D9A.8, Y42H9AR.5, Y44A6B.3, Y44A6C.1, Y44A6C.2, Y44A6D.7, Y47A7.2, Y47D3A.20, Y51H4A.1, Y52D5A.2, Y54G11A.1, Y54G2A.26, Y57G11C.22, Y5H2A.4, Y6B3B.7, Y73F8A.5, Y92H12BR.2, ZC21.10, ZC8.6, ZC84.7, zhp-4, zim-1,
ZK265.7, ZK353.10, ZK666.14, ZK666.8, znf-598

Genes expressed here: enriched, WBPaper00061340; WBPaper00065841 (9):
nssp-41 mec-9 C05D9.7 eva-1 nlp-10 B0507.3 nssp-76 cmk-1 tol-1

Genes expressed here: enriched, WBPaper00065841 (176):
arcp-1, nssp-12, nlp-55, F58B4.2, nssp-55, lgc-40, sra-21, ntr-2, srt-48, K07G5.4, Y40H4A.2, smrn-1, npr-27, F55G7.1, lron-6, Y62H9A.14, nssp-45, frpr-3, nssp-54, F20G2.6, srh-35, cal-4, Y24F12A.3, cdkl-1, C44H4.8,
nhr-6, cdh-12, tiam-1, zig-4, nssp-2, nssp-6, msa-1, Y6E2A.5, nssp-88, npr-17, F47D12.3, M6.4, F36D4.4, flp-4, oig-1, nssp-80, F57C9.6, F18G5.1, ins-25, nlp-91, nssp-13, K03A1.4, C43C3.4, tkr-1, T01G1.2,
ace-3, nhr-91, Y48C3A.5, snb-2, nlp-50, glb-17, T19C3.3, lgc-53, Y52B11A.12, nssp-78, flp-34, T27A10.2, T11F9.21, Y42A5A.3, tag-89, anr-4, srd-51, T10G3.1, acy-2, lgc-57, rga-6, lgc-56, nlp-52, glb-23, T20B3.14,
K06H7.1, T24D5.2, hizr-1, T26H10.6, pqn-10, F21C10.6, nmur-1, R12B2.8, linc-167, scd-2, acr-23, srd-32, mab-21, C37C3.11, glc-2, npr-2, Y113G7B.11, srh-165, C12D5.4, ZK1307.7, twk-3, srg-48, shk-1, ztf-11, crb-1,
F55C10.5, npr-6, Y97E10AL.1, frpr-9, Y55B1BR.6, Y41E3.18, flp-5, T10G3.8, trk-1, fmi-1, tbc-8, gcy-33, hot-9, nlp-79, H23L24.1, nssp-25, R02E12.12, gtnt-18, flp-27, npr-18, R11F4.2, seb-3, zip-5, lgc-30, lgc-38,
R12C12.9, dgk-5, mnm-2, B0207.7, clec-92, Y57A10C.9, F14D7.4, nlp-80, C34D1.4, unc-68, F19C7.8, C11E4.8, nlp-21, Y52B11A.4, tyra-2, C15C7.4, C03A3.9, Y42A5A.1, nhr-147, ncx-4, nssp-18, plx-2, catp-7, hpo-30, D1014.2,
nlp-60, T10B10.9, B0207.2, Y45G5AM.6, ilcr-1, twk-17, srz-24, dmsr-8, C17H12.33, tag-52, glc-3, srh-34, C08D8.7, nhr-148, snt-7, Y9C9A.16, npr-39, F58H7.5, npr-26, C48E7.6, C48B4.3, nssp-24, nssp-30, T11F9.19, znf-474,
M03F8.6

Identifier: WBbt:0003812
Parent terms: is a BDU; is a embryonic cell
